# HNRNPUL1

Organism: Homo sapiens
Source: miEAA, NPInter mature

microRNAs (124):
hsa-miR-100-3p hsa-miR-106b-3p hsa-miR-10a-3p hsa-miR-1182 hsa-miR-1183 hsa-miR-1200 hsa-miR-1229-3p hsa-miR-1236-3p hsa-miR-125b-1-3p hsa-miR-1260a hsa-miR-1260b hsa-miR-1272 hsa-miR-1290 hsa-miR-1297 hsa-miR-1305 hsa-miR-1321 hsa-miR-1324 hsa-miR-148a-3p hsa-miR-148b-3p hsa-miR-151a-3p hsa-miR-155-3p hsa-miR-181a-2-3p hsa-miR-1827 hsa-miR-185-3p hsa-miR-1910-5p
hsa-miR-193b-3p hsa-miR-194-3p hsa-miR-19a-3p hsa-miR-19b-1-5p hsa-miR-19b-2-5p hsa-miR-200c-3p hsa-miR-2052 hsa-miR-2110 hsa-miR-214-3p hsa-miR-217-5p hsa-miR-224-3p hsa-miR-23a-3p hsa-miR-23b-3p hsa-miR-26a-2-3p hsa-miR-26b-3p hsa-miR-29a-3p hsa-miR-29b-2-5p hsa-miR-302a-3p hsa-miR-30a-3p hsa-miR-30c-1-3p hsa-miR-30c-2-3p hsa-miR-30d-3p hsa-miR-30e-3p hsa-miR-3119 hsa-miR-3130-3p
hsa-miR-3137 hsa-miR-3140-3p hsa-miR-3145-3p hsa-miR-3147 hsa-miR-3150a-3p hsa-miR-3184-5p hsa-miR-3185 hsa-miR-3190-5p hsa-miR-3192-5p hsa-miR-320b hsa-miR-326 hsa-miR-330-3p hsa-miR-335-3p hsa-miR-34a-3p hsa-miR-34c-3p hsa-miR-378a-3p hsa-miR-382-3p hsa-miR-411-3p hsa-miR-421 hsa-miR-423-3p hsa-miR-4257 hsa-miR-4259 hsa-miR-4263 hsa-miR-4264 hsa-miR-4271
hsa-miR-4272 hsa-miR-4274 hsa-miR-4282 hsa-miR-4314 hsa-miR-4328 hsa-miR-4465 hsa-miR-449a hsa-miR-449b-3p hsa-miR-491-3p hsa-miR-498-5p hsa-miR-500a-3p hsa-miR-510-5p hsa-miR-515-3p hsa-miR-516a-3p hsa-miR-516b-3p hsa-miR-518a-3p hsa-miR-518b hsa-miR-518c-3p hsa-miR-518d-3p hsa-miR-518e-3p hsa-miR-518f-3p hsa-miR-519e-3p hsa-miR-527 hsa-miR-543 hsa-miR-545-3p
hsa-miR-548c-3p hsa-miR-548n hsa-miR-548p hsa-miR-561-3p hsa-miR-570-3p hsa-miR-576-3p hsa-miR-581 hsa-miR-612 hsa-miR-616-3p hsa-miR-641 hsa-miR-642a-5p hsa-miR-650 hsa-miR-663a hsa-miR-668-3p hsa-miR-6807-3p hsa-miR-7-1-3p hsa-miR-7-2-3p hsa-miR-744-3p hsa-miR-762 hsa-miR-877-3p hsa-miR-92a-1-5p hsa-miR-92a-2-5p hsa-miR-93-3p hsa-miR-935
